Structure: ray 7
Species: Caenorhabditis elegans
Database: WormBase anatomy annotations
Description: male sensory organ, seventh from most anterior.
Identifier: WBbt:0006952
Parent terms: is a ray
Child terms with annotated genes: ray 7 left (63); ray 7 right (63)

Genes expressed here (3):
- efhc-1 (DM10 domain-containing protein): partial, WBPaper00056339
- smp-1 (Sema domain-containing protein;Semaphorin-1A): WBPaper00013415
- smp-2 (Sema domain-containing protein): WBPaper00013415

Further genes annotated to more specific terms (63):
bbs-2 cat-2 aptf-4 arl-13 eff-1 che-13 flp-19 sop-3 mab-23 egl-46 hlh-10 stam-1 flp-12 bbs-5 arl-6 lov-1 srw-140 nphp-4 dmd-3 ces-2 bbs-1 cwp-3 daf-25 AH6.3 twk-9
klp-6 osm-5 mab-3 che-2 atp-2 mec-6 flp-17 nphp-1 hsp-43 cwp-4 mab-20 eat-20 osm-9 ins-2 ram-5 unc-18 chn-1 bbs-8 cwp-5 bas-1 ldb-1 ceh-48 pkd-2 flp-6 cwp-1
plx-2 egl-2 ceh-13 sin-3 unc-130 rcan-1 flp-5 nhr-22 mab-7 mab-21 osm-12 tbb-4 cwp-2
